# regulation of chondrocyte differentiation

Organism: Mus musculus
Source: Gene Ontology annotations
Aspect: biological process
Evidence codes: IBA biological aspect of ancestor; IGI genetic interaction; IMP mutant phenotype; ISS sequence or structural similarity

Any process that modulates the frequency, rate or extent of chondrocyte differentiation.

Genes annotated directly (13):
- Mdk (midkine): involved in, IMP PMID:25551381
- Pthlh (parathyroid hormone-like peptide): involved in, IBA
- Shox2 (SHOX homeobox 2): acts upstream of or within, IMP (occurs in humerus cartilage condensation; regulates chondrocyte differentiation) PMID:16537395; IMP (occurs in femur cartilage condensation; regulates chondrocyte differentiation) PMID:16537395
- Lnpk (lunapark, ER junction formation factor): acts upstream of or within, IMP PMID:22916278
- Hoxd11 (homeobox D11): acts upstream of or within, IGI with Hoxa11 PMID:22916278
- Ccn2 (cellular communication network factor 2): acts upstream of or within, IMP PMID:18597638
- Hoxa11 (homeobox A11): acts upstream of or within, IGI with Hoxd11 PMID:22916278
- Glg1 (golgi apparatus protein 1): acts upstream of or within, IMP (occurs in femur; regulates chondrocyte differentiation) PMID:20530870; IMP (occurs in epiphyseal plate; regulates chondrocyte differentiation) PMID:20530870
- Mboat2 (membrane bound O-acyltransferase domain containing 2): involved in, IMP PMID:29196633
- Scin (scinderin): involved in, ISS
- Maf (MAF bZIP transcription factor): acts upstream of or within, IMP (regulates chondrocyte differentiation) PMID:14512017
- Six2 (sine oculis-related homeobox 2): involved in, IMP PMID:20515681
- Trps1 (transcriptional repressor GATA binding 1): involved in, IMP PMID:19389374

Further genes annotated to more specific terms (46):
Adamts12 Adamts7 Axin2 Bmp4 Bmp6 Bmpr1b Ccn4 Chadl Ctnnb1 Efemp1 Fgf18 Gdf5 Gdf6 Gli2 Gli3 Grem1 Loxl2 Ltbp3 Mkx Mustn1 Nkx3-2 Nr5a2 Pkdcc Por Prkg2
Ptger1 Ptger4 Pth Ptpn11 Rarb Rarg Rela Rflna Rflnb Runx2 Smad3 Smad7 Snai2 Sox5 Sox6 Sox9 Tgfbr1 Thrb Wnt9a Zbtb16 Zfp219

Identifier: GO:0032330
Parent terms: is a regulation of cell differentiation; is a regulation of cartilage development
Regulates: regulates chondrocyte differentiation
Child terms with annotated genes: negative regulation of chondrocyte differentiation (25); positive regulation of chondrocyte differentiation (25); regulation of chondrocyte development (5)
